Organism: Homo sapiens
Source: ChEA3 tissue library, other lower GI
Content: genes co-expressed with the factor in samples of this tissue

Co-expressed genes (300):
DNAJC12, TOX2, PINLYP, POLR3C, MRPS22, RPL37A, THPO, STAR, ARMCX5, KLK8, ROM1, PHETA2, CCL26, GJB7, POLR1D, FKBP11, TCEAL1, TLE4, RPL32, DNAJC18, EXOSC7, TMEM14A, COPS3, ABHD1, GSTM5,
PWP1, TIMM9, LSM6, ZNF34, CYB5R2, SLC45A1, RP11-404P21.8, RABEPK, APOD, PLPP1, FKBP7, CCNB1IP1, RPL22L1, RP11-114H7.1, CPT1C, PROCR, CMSS1, FAM228A, POLR1H, PDLIM2, NGDN, HMBS, TMEM39B, RP11-227H15.7, ACTR8,
ALKBH2, IP6K3, TH, STX8, RP11-108M9.5, ST6GALNAC4, ADISSP, DYRK4, MRPL45, EEF1AKMT1, UTP14A, PRKAG1, LYRM4, HAND2, FABP5, RPL12P19, TCEAL4, NIFK, SNRPE, KCNK4, CTC-281F24.2, PARP2, OLFML3, S100A3, HIKESHI,
ELP4, SLC25A26, MRPL47, RPL3P12, AKR1B1, TMEM126A, CENPO, RPL36A, PLPP7, RPL35A, ALDH7A1, AIMP2, IFTAP, ANAPC10, FAM194C, AIP, TCEAL8, C20orf141, SERPINF1, VPS16, NPRL2, IFT52, MRPL32, COA4, LYAR,
CDK5, MRPL17, FAHD2B, HDDC2, POLR3GL, NPW, HOXD11, ZNF232, RPUSD2, TMEM161A, ACOT13, RBM4, PNPLA4, APOC1, SCFD2, GP1BB, NME1, YBEY, DNAJC8, TRIAP1, CDK4, VPS72, UBE2L6, BYSL, NDUFS4,
FNDC4, THYN1, GTF2B, RPL10, BRINP1, EMP3, WBP11, S100A4, RPS8, PRRT1, TMEM14C, FXYD5, RPL35, ATP6V1E2, TAF9, HILPDA, NOB1, RPL3P1, RPS27, C14orf119, MTERF4, NDUFAF2, RBP1, CARD9, HSPB2,
PTN, KLHL22, GNL3L, SELENOM, RP11-61L23.2, RPL7P13, RARG, GRPEL1, CDKN2C, RP11-79P5.10, WDR46, FBXL12, ZBTB16, C1orf54, C15orf61, PROK1, C18ORF21, IFITM2, FAM86C2P, AC027612.6, SNHG32, CUEDC2, MAP7D3, ERCC1, MRPS14,
LMCD1, C8orf76, COX10, EIF3H, NOP16, UROD, CDIP1, GPX7, FANCG, ZMAT5, POLR1E, RP11-119H12.1, NMD3P2, EIF1B, MRPL16, RPRM, LRRN4CL, RTP4, RPS2P39, MTND6P18, RPP25L, MAGEH1, COPS7A, CATSPERZ, RTN2,
RGS16, KLK7, BOLA1, NSMCE1, RP11-231P20.6, LSM10, RBIS, PPP1R14A, RARRES2, ALG5, TSPAN4, SARNP, RPL7P26, NAT14, MRPL13, PM20D1, MPV17, CCDC59, HOXA10, TMEM230, B3GAT3, RAB34, MRPS18C, BAK1P2, RUVBL1,
RP13-492C18.2, RPL7P44, WDR86, HYAL3, NPM3, MED10, FUOM, S100A6, AC007906.1, ASIP, COX7A1, IFI27L2, PTH1R, LSM2, KRT8P12, TCEANC2, RPL32P9, RPSAP18, BPIFA2, CLEC3B, FUNDC2, LAG3, SMYD3, CCS, SEC61B,
MED27, ARL10, NGF, SMIM20, ATOX1, ST7L, RPL41, MRPL30, PTRH2, CDC26, ZNF324B, POP5, RPSAP57, RPLP2, RAB3IL1, STX10, IFITM3, EXOSC1, F10, FXYD1, SS18L2, PCGF1, IRAK1BP1, IMPDH2, RP11-465N4.2,
MED30, RWDD1, RP11-475E11.9, PLGRKT, ABHD8, CXCL13, RPS15A, POLR2G, NUTF2, RTL8C, NRM, TRAPPC2L, MKS1, LANCL2, AC011380.8, RP11-253E3.1, GSTT2, IFT57, STARD3NL, GLIPR2, TUBB3, SYNGR1, FIBP, RAD1, STOML2

Transcription factor: ZSCAN21 (zinc finger and SCAN domain containing 21)
